Organism: Homo sapiens
Source: Harmonizome dataset PFOCR Pathway Figure Associations 2024
Set type: pathway
Association: protein-pathway associations extracted from figures in published literature
Measurement: association by literature curation

Genes (7):
GAB1, RAD51, GRB2, MRE11, RBBP6, CBL, PTEN

Set: PMC10968029__F1
Illustration of GRB2 in humans and other organisms, highlighting its role in signal transduction and depicting the subcellular localization of GRB2 (Pathway Figure Optical Character Recognition, )
Study: PMC10968029
Link: https://pfocr.wikipathways.org/figures/PMC10968029__F1.html
